Disease: skin benign neoplasm
Species: Drosophila melanogaster
Database: Alliance of Genome Resources disease annotations
Description: A benign proliferation in the skin.
Identifier: DOID:3165
Synonyms: benign neoplasm of skin; benign tumor of skin
Parent terms: is a integumentary system benign neoplasm; is a Skin Neoplasms
Child terms with annotated genes: eyelid benign neoplasm (1); skin hemangioma (2); hair follicle neoplasm (2); sebaceous gland neoplasm (2); Benign Skin Neoplasms, Epithelial (9)
Evidence codes: IEA electronic annotation

Associated genes (1):
- Ras85D (Ras oncogene at 85D): implicated via orthology, IEA based on HRAS (Hsa)

Further genes annotated to more specific terms (15):
arm CG43366 CG5731 CG7997 conv csw FoxP Mlh1 Myd88 spel1 Spn85F Tehao Tl Toll-9 Wnt10
